# PD135074

Organism: Homo sapiens
Source: Probes & Drugs

Targets (4):
- JAK1 (Janus kinase 1): covalent; biochemical pActivity 5.52
- TYK2 (tyrosine kinase 2): covalent
- JAK2 (Janus kinase 2): covalent
- JAK3 (Janus kinase 3): covalent; biochemical pActivity 6.58
